Organism: Homo sapiens
Source: Harmonizome dataset GO Biological Process Annotations 2015
Set type: biological process

Genes (16):
HEY2, GATA6, MEF2C, HDAC4, RYR2, INPP5F, CAMTA2, HTR2B, CSRP3, TTN, NPPA, TCAP, KDM4A, GATA4, KLF15, MYOC

Gene list: striated muscle hypertrophy
The enlargement or overgrowth of all or part of an organ due to an increase in size of muscle cells without cell division. In the case of striated muscle, this happens due to the additional synthesis of sarcomeric proteins and assembly of myofibrils. (Gene Ontology, GO_0014897)
Link: http://amigo.geneontology.org/amigo/term/GO:0014897
